Disease: Dopamine beta-hydroxylase deficiency
Species: Homo sapiens
Database: Orphanet rare diseases and associated genes
Description: A very rare primary monoamine neurotransmitter synthesis disorder with norepinephrine and adrenaline deficiency that leads to young-onset severe orthostatic hypotension and eyelid ptosis.
Identifier: ORPHA:230
Parent terms: is a Rare disorder with ptosis; is a Disorder of catecholamine synthesis; is a Neurometabolic disease; is a Genetic primary orthostatic hypotension; is a Primary orthostatic hypotension

Associated genes (1):
- DBH (dopamine beta-hydroxylase): disease-causing germline mutation(s), PMID:20301647
